site of DNA damage
Nakaseomyces glabratus CBS 138, Gene Ontology annotations

A region of a chromosome at which DNA damage has occurred. DNA damage signaling and repair proteins accumulate at the lesion to respond to the damage and repair the DNA to form a continuous DNA helix.

Identifier: GO:0090734
Parent terms: is a cellular anatomical structure; part of chromosome
Child terms with annotated genes: site of double-strand break (29)
Aspect: cellular component
Evidence codes: IEA electronic annotation

Genes annotated directly (1):
- RFA1 (replication factor A subunit protein RFA1): located in, IEA

Further genes annotated to more specific terms (28):
CAGL0A03432g CAGL0C02783g CAGL0C04389g CAGL0D01716g CAGL0E00473g CAGL0E05588g CAGL0F02959g CAGL0G06666g CAGL0G08470g CAGL0H01243g CAGL0I02222g CAGL0I04224g CAGL0I05544g CAGL0I09504g CAGL0J01980g CAGL0J03696g CAGL0J07216g CAGL0K11506g CAGL0L00363g CAGL0L03410g CAGL0L04290g CAGL0L08844g CAGL0M00990g CAGL0M03993g CAGL0M10373g
CAGL0M11220g RAD50 YKU70
